GO term: negative regulation of IRE1-mediated unfolded protein response
Species: Drosophila melanogaster
Database: Gene Ontology annotations
Description: Any process that stops, prevents or reduces the frequency, rate or extent of the IRE1-mediated unfolded protein response.
Identifier: GO:1903895
Synonyms: down regulation of endoplasmic reticulum unfolded protein response; IRE1 signaling; down regulation of IRE1 branch of UPR; down regulation of IRE1-mediated unfolded protein response; down regulation of UPR signaling by IRE1 stress sensor; down-regulation of endoplasmic reticulum unfolded protein response; IRE1 signaling; down-regulation of IRE1 branch of UPR
Parent terms: is a negative regulation of endoplasmic reticulum unfolded protein response; is a regulation of IRE1-mediated unfolded protein response
Regulates: negatively regulates IRE1-mediated unfolded protein response
Aspect: biological process
Evidence codes: IMP mutant phenotype

Genes annotated directly (1):
- Gp93 (Glycoprotein 93): involved in, IMP PMID:38922869
